Disease: Eosinophilic esophagitis
Species: Homo sapiens
Database: DisGeNET, curated associations
UMLS: C0341106
Class: Disease or Syndrome

Associated genes (4):
- TSLP (thymic stromal lymphopoietin): score 0.50; CTD; 1 papers
- CAPN14 (calpain 14): score 0.48; CTD; 1 papers
- TNK2 (tyrosine kinase non receptor 2): score 0.30; GENOMICS_ENGLAND; 1 papers
- TRIM8 (tripartite motif containing 8): score 0.30; GENOMICS_ENGLAND; 1 papers
